MADCAM1 (Homo sapiens): relations recorded in curated interaction databases

MADCAM1 interacts with ARFGEF2 (IntAct/BioGRID) [PMID 28514442]; CD44 (HPRD) [PMID 2474557]; HNF4A (BIND) [PMID 14988562]; ITGA4 (IntAct/HPRD) [PMID 9655832, 10702270, 22232704]; ITGB7 (IntAct/BioGRID/HPRD) [PMID 9233649, 9655832, 22232704]; TCAF2 (IntAct/BioGRID) [PMID 28514442, 33961781]; TMEM97 (IntAct/BioGRID) [PMID 28514442, 33961781].